ventral scabellar campaniform sensillum
Drosophila melanogaster, Alliance of Genome Resources curated wild-type expression

One of 4-5 elliptical socketed campaniform sensilla with a high profile (type 5) arranged in a diamond shape on the ventral side of the scabellum. It is around 4 micrometers in diameter.

Identifier: FBbt:00004418
Synonyms: v.Scab; ventral scabellar sensillum campaniformium
Parent terms: is a haltere campaniform sensillum; part of scabellum

Genes expressed here (1):
- Ten-m (Tenascin major): (wandering third instar larval stage, immunohistochemistry) PMID:9142491
